Organism: Caenorhabditis elegans
Source: Alliance of Genome Resources curated wild-type expression

Genes expressed here (2):
- lin-42 (PAS domain-containing protein;Period protein homolog lin-42): (Nematoda Life Stage, in situ reporter) PMID:10550049
- lon-3 (Cuticle collagen lon-3): (Nematoda Life Stage, in situ reporter) PMID:12019225

Structure: H1R.aa
Postembryonic seam hypodermal cells, make alae; of pedigree H1R.aa.
Identifier: WBbt:0004773
Parent terms: is a se seam cell
